# positive regulation of transcription by RNA polymerase III

Organism: Danio rerio
Source: Gene Ontology annotations
Aspect: biological process
Evidence codes: IBA biological aspect of ancestor

Any process that activates or increases the frequency, rate or extent of transcription mediated by RNA polymerase III.

Genes annotated directly (3):
- ice2 (interactor of little elongation complex ELL subunit 2): involved in, IBA
- bdp1 (BDP1 general transcription factor IIIB subunit): involved in, IBA
- zgc:162472 (zgc:162472): involved in, IBA

Identifier: GO:0045945
Synonyms: positive regulation of transcription from Pol III promoter; positive regulation of transcription from RNA polymerase III promoter; up regulation of transcription from RNA polymerase III promoter; up-regulation of transcription from RNA polymerase III promoter; upregulation of transcription from RNA polymerase III promoter
Parent terms: is a regulation of transcription by RNA polymerase III; is a positive regulation of DNA-templated transcription
Regulates: positively regulates transcription by RNA polymerase III
